# The Oncogenic Action of L-2-Hydroxyglutarate in Hydroxyglutaric aciduria

Organism: Mus musculus
Source: PathWhiz, Enrichment Map gene sets
Note: members projected from human orthologs

Genes (26):
- Idh2 (isocitrate dehydrogenase 2 (NADP+), mitochondrial)
- Sdhb (succinate dehydrogenase complex, subunit B, iron sulfur (Ip))
- Gls2 (glutaminase 2 (liver, mitochondrial))
- Idh3b (isocitrate dehydrogenase 3 (NAD+) beta)
- Cs (citrate synthase)
- Aco2 (aconitase 2, mitochondrial)
- Suclg2 (succinate-Coenzyme A ligase, GDP-forming, beta subunit)
- Sdhc (succinate dehydrogenase complex, subunit C, integral membrane protein)
- Dld (dihydrolipoamide dehydrogenase)
- Glud1 (glutamate dehydrogenase 1)
- Fh1 (fumarate hydratase 1)
- Sdhd (succinate dehydrogenase complex, subunit D, integral membrane protein)
- L2hgdh (L-2-hydroxyglutarate dehydrogenase)
- Dlst (dihydrolipoamide S-succinyltransferase)
- Idh3g (isocitrate dehydrogenase 3 (NAD+), gamma)
- Pdha1 (pyruvate dehydrogenase E1 alpha 1)
- Idh3a (isocitrate dehydrogenase 3 (NAD+) alpha)
- Suclg1 (succinate-CoA ligase, GDP-forming, alpha subunit)
- Aco1 (aconitase 1)
- Pdhb (pyruvate dehydrogenase (lipoamide) beta)
- Dlat (dihydrolipoamide S-acetyltransferase)
- Idh1 (isocitrate dehydrogenase 1 (NADP+), soluble)
- Sdha (succinate dehydrogenase complex, subunit A, flavoprotein (Fp))
- Dhtkd1 (dehydrogenase E1 and transketolase domain containing 1)
- Mpc1 (mitochondrial pyruvate carrier 1)
- Pcx (pyruvate carboxylase)

Identifier: PW002451
